# Fluorouracil

Organism: Homo sapiens
Source: Harmonizome dataset HMDB Metabolites of Enzymes
Set type: metabolite
Association: protein-metabolite associations by manual literature curation
Measurement: association by literature curation

Genes (11):
UMPS, TYMS, MTHFR, DPYD, CYP2C8, TYMP, UPP1, CYP1A2, CYP2C9, UPP2, CYP2A6

Link: http://www.hmdb.ca/metabolites/HMDB14684
